Set: mRNA export from nucleus (GO:0006406)
Species: Drosophila melanogaster
Database: FlyEnrichr library GO Biological Process 2018
Set type: genes annotated to a Gene Ontology biological process

Genes (32):
Cbp80 CG10466 CG18178 CG7907 e(y)2 e(y)2b Hel25E Hpr1 mago mbo Nup107 Nup133 Nup160 Nup75 Nup93-1 Nup93-2 nxf2 Nxf3 nxf4 Nxt1 PCID2 Polr2D sbr sqd tex
tho2 thoc5 thoc6 thoc7 tsu xmas ZC3H3
